mmu-miR-702-3p
Mus musculus, DIANA-TarBase v9

Targets supported by qCLASH (2):
- Cad (carbamoyl-phosphate synthetase 2, aspartate transcarbamylase, and dihydroorotase)
- Tmem38b (transmembrane protein 38B)
